Organism: Homo sapiens
Source: miEAA, NPInter precursor

microRNAs (7):
hsa-mir-122, hsa-mir-448, hsa-mir-24-1, hsa-mir-32, hsa-mir-206, hsa-mir-222, hsa-mir-411

microRNA set: ETFA
